# MP_SPLAYED_RIBS

Organism: Mus musculus
Source: MSigDB 2026.2.Mm, Mammalian Phenotype Ontology

any deviation from the normal curvature of the ribs such that the ribs are turned outward

Members (5):
- Dll3 (delta like canonical Notch ligand 3)
- Npr2 (natriuretic peptide receptor 2)
- Pitx2 (paired-like homeodomain transcription factor 2)
- Pthlh (parathyroid hormone-like peptide)
- Tfap2a (transcription factor AP-2, alpha)

Exact source: MP:0004673
